# hsa-miR-4668-5p

Organism: Homo sapiens
Source: Harmonizome dataset TargetScan Predicted Conserved microRNA Targets
Set type: microRNA
Association: target gene-microRNA associations predicted using conserved miRNA seed sequences
Measurement: association by computational motif search

Genes (550):
MAML2, CSMD1, EIF4A3, SLC5A3, CCNG1, SLC30A1, AK9, RASGEF1A, CCT6A, FAM53C, ALKBH5, HOOK3, COL19A1, YWHAG, CCSER2, GRM6, TOMM20, TMPRSS15, USP38, STK10, APAF1, MICOS10, GPC6, ARHGAP44, ZFHX4,
RNF44, CTNNA1, RIC8B, NME5, ERCC6L2, APOLD1, TLK2, CNTN3, LBH, MKRN1, KCNC1, F8, ABTB3, CTPS2, PTPRO, IKZF3, EXD2, KLHL15, TXLNB, PPM1L, MAP3K2, MATCAP1, ELAPOR2, TIAM2, ARB2A,
TM9SF4, ZNF518A, GABRA5, YPEL5, MEGF9, TM6SF1, DLGAP2, SLC7A1, ENY2, MESD, PTPN14, ZC3H14, ZFHX3, PLEKHG2, PPP2R3A, ZNF26, TBC1D30, TMEM67, MAD2L1BP, TCEANC2, CDH3, VANGL1, FLVCR1, ZNF3, GRM5,
GSK3B, CRTAP, KAT6A, DLX2, NUP58, GJB4, POU5F2, TTC39C, MEF2A, PODXL, TENT4B, SPRY1, BSPRY, RYR3, ANKRD6, RABL3, EPHA3, GLUL, CD300LB, PPP1R1A, ST18, SRSF4, AMER1, PBX2, TGFBR1,
ADNP2, GRPEL1, ZBTB39, APTX, SIX3, RETREG1, UBTF, SUMO2, PPP1CB, SNX27, SPAG9, FKBP7, BPNT2, PIWIL2, PTGFRN, MED1, GBP3, DNMT3B, ANGEL1, SLC12A2, TOP1, PRMT6, SLC60A2, SCLT1, SIN3A,
CPEB1, S100PBP, RBM14, ARL1, TOR1AIP1, ANKRD50, MEX3C, SLC43A3, MAOB, ATP6V1G2, HCCS, ESPL1, SERGEF, SLC10A2, STXBP5L, ZFP91, GIGYF2, TMEM200B, DEUP1, GSPT1, FRMPD4, AKAP7, FBN1, UBE2K, KLHL6,
AGBL4, TENM4, VGLL4, MYO5A, ZNF395, CIMAP3, ZNF300, SPRED2, SCD, NOD2, SF3A2, TBL1X, RPH3A, TCTN3, IPO5, PJA1, KPNB1, NFE2L1, FAM133B, ELOVL4, HYCC2, SGK3, SYNCRIP, C8orf44-SGK3, DLGAP1,
IRF5, NHS, RBM18, HMGXB3, KDM5B, FMN1, EP300, CAPN5, SERINC5, NCOA1, SRSF10, TMED9, SPIN4, INTS6, ZBTB18, MFSD8, GTF2H5, ZBTB20, LARP1B, SLC38A1, TTPAL, ZBTB4, MMACHC, KY, FAM76A,
PIK3C2A, EFNA5, TRMT9B, LSAMP, CSAD, VAV3, TNPO1, DPH5, MSL1, RAB14, GRK2, RAB6A, UQCC1, CCR7, ZCCHC8, IQCK, LDLRAD3, BMP2, CAVIN1, OLFM1, PCBP1, FBRS, LZTS3, OTUD3, DOK6,
CHD2, MTF2, INPP5F, QSER1, RNF149, NLGN2, SSPN, YWHAZ, ZNF687, ARHGAP5, NR2F2, POU3F1, SPICE1, MATR3, HMGN5, VASN, SGO1, TMEM41A, DOCK3, TMEM170B, RASL10B, WDR33, ADCY5, CCDC186, ACSL3,
CALM1, UFL1, EDEM3, ACVR2B, CALML4, MTDH, C2, LTAP1, ARID5B, TRABD2B, SPATS2, MAGI1, SEMA6A, CD2BP2, MEF2C, PRPF40A, DLG2, SLC1A2, KPNA1, NCBP3, KIAA0825, LSM11, UBN2, CXorf38, USP47,
MBD2, LENG8, BCLAF3, AP1B1, ZDHHC18, ZMYND11, CBX5, APLNR, SCUBE2, HAPLN3, ITPKB, IGF2BP1, ETV1, CNNM1, HABP4, HP1BP3, TM4SF1, CBLL1, NDC1, JADE1, TIGD3, KIAA1217, PITPNM3, CDK5, FZD3,
KMT2D, SRSF2, PPP3CA, CACNG2, TMX1, BAHD1, DESI1, CDV3, CIC, BBX, NIPBL, SDC1, NFAT5, ADAR, DDX52, SLCO2B1, PAIP2B, POU4F1, APLF, SH3BP5L, XRRA1, NFIB, KLF12, RAB2A, TRERF1,
CENPP, HMGN2, AUTS2, PTPN3, KCMF1, GOPC, ANTXR1, COL1A1, KDM7A, BAZ2A, RAB29, PABPC1L2B, FAM117B, GID8, METAP1, SHB, SIK2, ADARB2, FAM8A1, SCAI, SPCS2, LRP6, TUFT1, DCLK1, RAB11A,
CCNF, WDR72, ZFP90, GK5, ZNF652, SLC18A1, UBR7, PIP4P1, CLDN1, SINHCAF, AKT2, MTHFD2, PCYT1B, RPP14, NUDT21, SEPTIN11, STIM1, SSH2, ALG10B, BAHCC1, WIPF2, HEMK1, SMG1, ZBTB44, SUMO3,
NEUROG2, C9orf40, NCMAP, CORO2B, MPP2, FBRSL1, CCSER1, THY1, ZNRF1, TM9SF3, LRRC19, ENC1, DLG3, AK2, CHDH, CREBBP, EDARADD, MKLN1, EGR3, CELF2, ZNF704, C11orf58, KATNIP, TYW5, ST6GALNAC6,
CELSR2, CXCR1, KCTD15, MOB3B, STIM2, MYO1C, ZNF618, SEMA3G, IPPK, C1orf52, CDS2, DGKB, NANP, ZFP14, UBE2G2, SEH1L, PDPR, ADAMTS5, HDLBP, KIF1C, HLF, KDM3B, NADK2, FOXJ3, PCGF3,
SPRTN, SYNRG, PRKAB2, GDAP2, CPEB4, EDAR, IER5L, SLAMF8, UNC5D, HNRNPA2B1, ARID1A, FOXE1, TFRC, PEG3, GFAP, RLIM, DCBLD2, TNRC6C, TRPS1, SHOC2, PUM2, PABIR1, EDNRA, RUNX1T1, ADCYAP1R1,
CLMN, LYRM2, AAK1, FBXO28, NACC2, PLAGL2, IL6R, CCDC97, SHISA9, ZMIZ2, FAM107A, DCUN1D5, CUL3, RICTOR, CHTF8, ZNF470, SHANK2, ENPP1, TM4SF18, USP31, TFE3, C11orf87, ONECUT2, PPP1R9A, DGKG,
PAK4, SEC62, CD84, GATC, MED12L, DTX4, ANKRD40, FRS2, DNAL1, NPAS3, PERP, EIF5A2, IRGQ, PURA, LPGAT1, PSMB2, PLCXD3, CCDC50, KCNE4, MBNL3, SOCS7, CDON, CCNT2, FNDC3B, COLGALT2,
PGR, RORA, FOXP4, CLSPN, TBC1D15, KIAA0408, MEX3A, AGPS, SAR1B, ZMYM2, PCDH17, GATAD2B, TTC28, ZC3H7B, SMIM12, BCL11A, TFDP2, MYO6, USP46, GOSR1, VGLL3, MTMR9, ARIH1, EPB41L5, MIEF1,
FAM53B, FOXP2, FOXN3, NFIA, HUNK, SNX1, STK4, BNC2, COL4A4, RAB22A, FBXO40, PTPRT, ZKSCAN1, TNFSF15, OPHN1, NFYA, EFCAB14, AFF4, FGF1, PHACTR2, MTMR3, EPHA7, SMAD2, XYLT1, UBASH3B

Link: http://www.targetscan.org/cgi-bin/targetscan/vert_70/targetscan.cgi?mirg=hsa-miR-4668-5p
